GO term: antibiotic catabolic process
Species: Arabidopsis thaliana
Database: Gene Ontology annotations
Description: The chemical reactions and pathways resulting in the breakdown of antibiotic, a substance produced by or derived from certain fungi, bacteria, and other organisms, that can destroy or inhibit the growth of other microorganisms.
Identifier: GO:0017001
Synonyms: antibiotic breakdown; antibiotic catabolism; antibiotic degradation
Parent terms: is a catabolic process; is a antibiotic metabolic process
Aspect: biological process
Evidence codes: IEA electronic annotation

Genes annotated directly (1):
- GLX2-1 (glyoxalase 2-1): involved in, IEA
